spermatogenesis
Homo sapiens, Harmonizome dataset GeneRIF Biological Term Annotations

The process of formation of spermatozoa, including spermatocytogenesis and spermiogenesis. (Gene Ontology, GO_0007283)

Set type: biological term
Association: gene-biological term associations from literature-supported statements describing functions of genes
Measurement: association by literature curation

Genes (148):
ACRV1, AMH, APOBEC4, APOE, AR, ART3, ASF1B, AZF1, BCL2, BIRC5, BMP2, BOLL, BRDT, CCNA1, CDADC1, CDY1, CFAP91, CFTR, CLDN11, CREB1, CREM, CUL4A, CYP19A1, DAPK3, DAZ1,
DAZ2, DAZ3, DAZ4, DAZL, DDX25, DDX3Y, DKKL1, DNAJB13, DNMT1, DNMT3B, DNMT3L, DUSP13B, ELMO1, ESR1, ESR2, ESX1, FANK1, FGF4, FHL5, FSHR, GGN, GHRL, GMCL1, GPAT4, GSTM1,
GSTT1, GTF2A1L, H19, H2BW1, HDAC1, HLA-G, HMOX1, HNRNPL, HORMAD1, HSFY1, HSFY2, HSPB1, IGF2, IGFBP1, IGSF11, ING2, INHA, INHBB, INSL3, JAG2, KCNE1, KCNQ1, KIF2C, KLF4, KNL1,
LEP, LEPR, LHCGR, MAS1, MEI1, MSH4, MTA2, MTHFR, MTRR, MYCBP, NANOS2, NEWENTRY, NFE2L2, NFKBIB, NLRP14, NOS3, NR0B1, NUB1, PARK7, PARP1, PFKFB4, PGK2, PGR, PHF21A, PIWIL1,
PIWIL2, PON1, POTED, PRDM9, PRSS50, PXT1, RAD23B, RARA, RBMY1A1, RDM1, RGN, RHOB, RNF14, RPS4Y2, SEPTIN12, SMARCA2, SMYD3, SOHLH1, SOX9, SPAG8, SPATA16, SPATA17, SPATA25, SPINT2, SPZ1,
SRY, SUN5, SYCP3, TCP10L, TDRG1, TDRP, TEX55, TGFB1, TGFB3, TNF, TNFSF10, TPD52, TRIM66, TRIM69, TSPY1, TXNDC8, UBA1, UCHL1, UTF1, WASL, WIPF3, WT1, YBX2
